regulation of neuron differentiation
Drosophila melanogaster, Gene Ontology annotations

Any process that modulates the frequency, rate or extent of neuron differentiation.

Identifier: GO:0045664
Parent terms: is a regulation of cell differentiation
Regulates: regulates neuron differentiation
Child terms with annotated genes: regulation of neuron maturation (20); negative regulation of neuron differentiation (14); positive regulation of neuron differentiation (21); regulation of photoreceptor cell differentiation (46)
Aspect: biological process
Evidence codes: IBA biological aspect of ancestor; IGI genetic interaction; IMP mutant phenotype

Genes annotated directly (10):
- Alk (Anaplastic lymphoma kinase): involved in, IBA
- btd (buttonhead): involved in, IGI with pnt PMID:27510969
- cas (castor): involved in, IBA
- CG7512 (uncharacterized protein): involved in, IBA
- HDAC1 (Histone deacetylase 1): involved in, IMP PMID:28245922
- hth (homothorax): involved in, IMP PMID:21303851
- lbe (ladybird early): involved in, IMP PMID:15136145
- lbl (ladybird late): involved in, IMP PMID:15136145
- pnt (pointed): involved in, IGI with pros PMID:27510969; IGI with btd PMID:27510969
- pros (prospero): involved in, IMP PMID:1720353; IGI with pnt (occurs in neuroblast (sensu Vertebrata)) PMID:27510969

Further genes annotated to more specific terms (78):
- alph (alphabet)
- aop (anterior open)
- Arf1 (ADP ribosylation factor 1)
- BRWD3 (BRWD3)
- bsk (basket)
- cdi (center divider)
- CG13001 (uncharacterized protein)
- Csk (C-terminal Src kinase)
- csw (corkscrew)
- ctp (cut up)
- Cul1 (Cullin 1)
- Dab (Disabled)
- Dhc64C (Dynein heavy chain 64C)
- Dlip3 (Dorsal interacting protein 3)
- EcR (Ecdysone receptor)
- ed (echinoid)
- eff (effete)
- egr (eiger)
- Elba1 (Early boundary activity 1)
- Elba2 (Early boundary activity 2)
- erm (earmuff)
- Fas2 (Fasciclin 2)
- grnd (grindelwald)
- heca (headcase)
- InR (Insulin-like receptor)
- insv (insensitive)
- IntS1 (Integrator 1)
- IntS2 (Integrator 2)
- IntS8 (Integrator 8)
- Kr-h1 (Kruppel homolog 1)
- mask (multiple ankyrin repeats single KH domain)
- Mbs (Myosin binding subunit)
- mbt (mushroom bodies tiny)
- Mcm10 (Minichromosome maintenance 10)
- Mical (Molecule interacting with CasL)
- mir-279 (mir-279 stem loop)
- mir-996 (mir-996 stem loop)
- mnb (minibrain)
- mop (myopic)
- N (Notch)
- Nct (Nicastrin)
- nerfin-1 (nervous fingers 1)
- neur (neuralized)
- Nf-YB (Nuclear factor Y-box B)
- oc (ocelliless)
- omd (oocyte maintenance defects)
- orion (orion)
- p53 (p53)
- pAbp (poly(A) binding protein)
- PDZ-GEF (PDZ domain-containing guanine nucleotide exchange factor)
- Pi3K92E (Phosphatidylinositol 3-kinase 92E)
- Raf (Raf oncogene)
- Rap1 (Rap1 GTPase)
- Ras85D (Ras oncogene at 85D)
- RasGAP1 (Ras GTPase activating protein 1)
- rl (rolled)
- Roc1a (Regulator of cullins 1a)
- S6kII (Ribosomal protein S6 kinase II)
- sdk (sidekick)
- Sec71 (Secretory 71)
- sina (seven in absentia)
- sinah (sina homologue)
- sl (small wing)
- slmb (supernumerary limbs)
- Socs36E (Suppressor of cytokine signaling at 36E)
- Sox14 (Sox box protein 14)
- spg (sponge)
- spn-F (spn-F)
- Src42A (Src oncogene at 42A)
- Src64B (Src oncogene at 64B)
- ss (spineless)
- sty (sprouty)
- sv (shaven)
- tgo (tango)
- tinc (tincar)
- ttk (tramtrack)
- Usp47 (Ubiquitin specific protease 47)
- wgn (wengen)
